Elevated serum carcinoembryonic antigen levels
Homo sapiens, Harmonizome dataset GWAS Catalog SNP-Phenotype Associations

Link: https://www.ebi.ac.uk/gwas/search?query=Elevated serum carcinoembryonic antigen levels
Set type: phenotype
Association: gene-phenotype associations by manual GWAS curation
Measurement: genetic association by data aggregation from genome-wide association and other genetic association studies

Genes (9):
- FUT2 (fucosyltransferase 2 (H blood group))
- ABO (ABO, alpha 1-3-N-acetylgalactosaminyltransferase and alpha 1-3-galactosyltransferase)
- FUT6 (fucosyltransferase 6)
- DBP (D-box binding PAR bZIP transcription factor)
- SULT2B1 (sulfotransferase family 2B member 1)
- FUT1 (fucosyltransferase 1 (H blood group))
- FUT2BP (fucosyltransferase 2B, pseudogene)
- FAM3B (FAM3 metabolism regulating signaling molecule B)
- SACK1E (scaffolding CK1 anchoring protein E)
